kinetochore organization
Gallus gallus, Gene Ontology annotations

A process that is carried out at the cellular level which results in the assembly, arrangement of constituent parts, or disassembly of the kinetochore, a multisubunit complex that is located at the centromeric region of DNA and provides an attachment point for the spindle microtubules.

Identifier: GO:0051383
Synonyms: kinetochore organisation
Parent terms: is a chromosome organization
Child terms with annotated genes: kinetochore assembly (22)
Aspect: biological process
Evidence codes: IBA biological aspect of ancestor

Genes annotated directly (1):
- NUF2 (NUF2, NDC80 kinetochore complex component): involved in, IBA

Further genes annotated to more specific terms (22):
- CENPA (centromere protein A)
- CENPC (centromere protein C)
- CENPE (centromere protein E)
- CENPH (centromere protein H)
- CENPI (centromere protein I)
- CENPK (centromere protein K)
- CENPN (centromere protein N)
- CENPO (centromere protein O)
- CENPP (centromere protein P)
- CENPT (centromere protein T)
- CENPW (centromere protein W)
- CENPX (centromere protein X)
- DLGAP5 (DLG associated protein)
- H3-3B (H3.3 variant histone B)
- HJURP (Holliday junction recognition protein)
- ITGB3BP (integrin subunit beta 3 binding protein)
- KNTC1 (kinetochore associated 1)
- MIS12 (MIS12, kinetochore complex component)
- MIS18A (MIS18 kinetochore protein A)
- NASP (nuclear autoantigenic sperm protein)
- OIP5 (Opa interacting protein 5)
- POGZ (pogo transposable element with ZNF domain)
